# primitive hemopoiesis

Organism: Xenopus tropicalis
Source: Gene Ontology annotations
Aspect: biological process
Evidence codes: ISS sequence or structural similarity

A first transient wave of blood cell production that, in vertebrates, gives rise to erythrocytes (red blood cells) and myeloid cells.

Genes annotated directly (1):
- nap1l1 (nucleosome assembly protein 1 like 1): acts upstream of or within, ISS

Identifier: GO:0060215
Synonyms: primitive haematopoiesis; primitive haemopoiesis
Parent terms: is a embryonic hemopoiesis
